# Noc1p-Noc2p complex (GO:0030690)

Organism: Homo sapiens
Source: miEAA, GO Annotations indirect mature

microRNAs (35):
hsa-miR-1-3p, hsa-miR-1184, hsa-miR-1205, hsa-miR-1273h-3p, hsa-miR-149-5p, hsa-miR-17-3p, hsa-miR-17-5p, hsa-miR-2467-3p, hsa-miR-3158-5p, hsa-miR-3165, hsa-miR-3166, hsa-miR-3179, hsa-miR-3190-3p, hsa-miR-3202, hsa-miR-3616-3p, hsa-miR-4257, hsa-miR-4436b-3p, hsa-miR-4527, hsa-miR-4533, hsa-miR-4632-5p, hsa-miR-4640-5p, hsa-miR-4726-5p, hsa-miR-4771, hsa-miR-484, hsa-miR-6134,
hsa-miR-615-3p, hsa-miR-6503-5p, hsa-miR-6735-5p, hsa-miR-6762-5p, hsa-miR-6845-5p, hsa-miR-6879-5p, hsa-miR-6880-5p, hsa-miR-7843-5p, hsa-miR-8071, hsa-miR-92a-3p
